Organism: Rattus norvegicus
Source: Rat Genome Database Pathway Ontology annotations
Evidence codes: IEA electronic annotation

Genes annotated directly (2):
- Ccnb1 (cyclin B1): IEA
- Cdk1 (cyclin-dependent kinase 1): IEA

Pathway: G2/M transition pathway
The series of events underlying the transition from the G2 phase into mitosis.
Identifier: PW:0000091
Parent terms: part of cell cycle pathway, mitotic
